Organism: Xenopus tropicalis
Source: Alliance of Genome Resources disease annotations
Evidence codes: IEA electronic annotation

Associated genes (7):
- eln1 (tropoelastin 1): implicated via orthology, IEA based on ELN (Hsa)
- gdnf (glial cell derived neurotrophic factor): marker via orthology, IEA based on GDNF (Hsa)
- ada2 (adenosine deaminase 2): implicated via orthology, IEA based on ADA2 (Hsa)
- vegfa (vascular endothelial growth factor A): marker via orthology, IEA based on VEGFA (Hsa)
- fgf2 (fibroblast growth factor 2): marker via orthology, IEA based on FGF2 (Hsa)
- vegfb (vascular endothelial growth factor B): marker via orthology, IEA based on VEGFA (Hsa)
- gfra1 (GDNF family receptor alpha 1): marker via orthology, IEA based on GFRA1 (Hsa)

Disease: polyarteritis nodosa
A vasculitis that is characterized by necrotizing inflammation of medium or small arteries.
Identifier: DOID:9810
Synonyms: essential polyarteritis; necrotizing arteritis; periarteritis nodosa
Parent terms: is a Arteritis; is a Systemic Vasculitis; is a vascular skin disease
